Relations of Homo sapiens CSNK1G2 in curated interaction databases, through Pathway Commons

CSNK1G2 interacts with ACVR1B (BioGRID) [PMID 33961781]; AHCYL1 (IntAct/BioGRID) [PMID 32707033]; ANLN (BioGRID) [PMID 31586073]; APEX1 (BioGRID) [PMID 28986522]; APP (BioGRID) [PMID 21832049]; APPBP2 (IntAct/BioGRID) [PMID 25416956]; ATL2 (IntAct/BioGRID) [PMID 26496610]; ATP2B4 (BioGRID) [PMID 33961781]; BTNL9 (BioGRID) [PMID 33961781]; BYSL (IntAct/BioGRID) [PMID 32707033]; C12orf43 (BioGRID) [PMID 33961781]; CACYBP (IntAct/BioGRID) [PMID 32707033]; CANX (IntAct/BioGRID) [PMID 32707033]; CDC34 (BioGRID) [PMID 29564676]; CERS2 (BioGRID) [PMID 33961781]; CERT1 (IntAct/BioGRID/HPRD) [PMID 16189514, 25416956, 28514442, 32296183, 32707033, 33961781]; CFTR (IntAct) [PMID 36012204]; CLSPN (BioGRID) [PMID 21680713]; CSNK1G1 (IntAct/BioGRID) [PMID 26186194, 28514442, 32707033, 33961781]; CSNK1G3 (IntAct/BioGRID) [PMID 28514442, 32707033, 33961781]; CSNK2A1 (IntAct/BioGRID) [PMID 32707033]; CSNK2B (IntAct/BioGRID) [PMID 32707033]; CTR9 (IntAct/BioGRID) [PMID 32707033]; DBNDD2 (BioGRID) [PMID 16618118]; DCAF16 (IntAct/BioGRID) [PMID 28514442, 33961781].
CSNK1G2 interacts with DDR1 (BioGRID) [PMID 33961781]; EIF3L (IntAct/BioGRID) [PMID 32707033]; EPHA2 (BioGRID) [PMID 33961781]; ERAP1 (IntAct/BioGRID) [PMID 30021884]; ESR1 (IntAct/BioGRID) [PMID 31527615]; FAXC (BioGRID) [PMID 33961781]; FGFR1 (BioGRID) [PMID 33961781]; FTL (BioGRID) [PMID 33961781]; G3BP1 (IntAct/BioGRID) [PMID 26496610]; GINS1 (IntAct/BioGRID) [PMID 28514442, 33961781]; GINS2 (IntAct/BioGRID) [PMID 28514442, 33961781]; GINS3 (IntAct/BioGRID) [PMID 28514442, 33961781]; GINS4 (IntAct/BioGRID) [PMID 28514442, 33961781]; GNB1 (IntAct/BioGRID) [PMID 32707033]; GPATCH8 (IntAct/BioGRID) [PMID 32707033]; HADHA (IntAct/BioGRID) [PMID 32707033]; HADHB (IntAct/BioGRID) [PMID 32707033]; HASPIN (IntAct/BioGRID) [PMID 32707033]; HECTD4 (IntAct/BioGRID) [PMID 32707033]; HOXB5 (BioGRID) [PMID 26186194]; HSP90AA1 (IntAct/BioGRID) [PMID 32707033]; HSP90AB1 (IntAct/BioGRID) [PMID 32707033]; HTATSF1 (IntAct/BioGRID) [PMID 32707033]; IL32 (BioGRID) [PMID 33961781]; IPO4 (IntAct/BioGRID) [PMID 32707033].
CSNK1G2 interacts with IRS4 (BioGRID) [PMID 30026872]; JAK1 (BioGRID) [PMID 33961781]; KCNC3 (BioGRID) [PMID 33961781]; KCNE3 (BioGRID) [PMID 33961781]; KCNE4 (BioGRID) [PMID 33961781]; KCNJ2 (IntAct) [PMID 32541000]; KRAS (BioGRID) [PMID 34079125]; KRTAP10-7 (IntAct/BioGRID) [PMID 25416956]; LAMTOR1 (BioGRID) [PMID 33961781]; LARP1 (IntAct/BioGRID) [PMID 32707033]; LEO1 (IntAct/BioGRID) [PMID 32707033]; LRP10 (BioGRID) [PMID 33961781]; LRRIQ1 (IntAct/BioGRID) [PMID 28514442, 33961781]; LRRK2 (IntAct) [PMID 25500533]; LTV1 (IntAct/BioGRID) [PMID 32707033]; MALL (BioGRID) [PMID 33961781]; MAPK14 (IntAct/BioGRID) [PMID 26186194, 28514442, 33961781]; MRAP2 (BioGRID) [PMID 33961781]; MTA1 (BioGRID) [PMID 15077195]; NBEAL2 (IntAct/BioGRID) [PMID 32707033]; NCK1 (HPRD) [PMID 9006905]; NISCH (IntAct/BioGRID) [PMID 28514442]; NRAS (BioGRID) [PMID 30639242]; OAT (IntAct/BioGRID) [PMID 32707033]; OGT (BioGRID) [PMID 32994395].
CSNK1G2 interacts with OPALIN (BioGRID) [PMID 33961781]; PAF1 (IntAct/BioGRID) [PMID 32707033]; PER1 (BioGRID) [PMID 15917222]; PPP1R14A (BioGRID/HPRD) [PMID 15003508]; PRKDC (IntAct/BioGRID) [PMID 32707033]; PRNP (BioGRID) [PMID 36543142]; PTGES3 (IntAct/BioGRID) [PMID 32707033]; PTPRF (BioGRID) [PMID 33961781]; PTPRS (BioGRID) [PMID 33961781]; RAP1GAP (IntAct/BioGRID) [PMID 21900206]; RHOJ (BioGRID) [PMID 31871319]; RNF123 (BioGRID) [PMID 29676528]; RNF149 (BioGRID) [PMID 33961781]; RUNDC3B (IntAct/BioGRID) [PMID 21900206, 32707033]; SDC1 (IntAct/BioGRID) [PMID 28514442, 33961781]; SKIC8 (IntAct/BioGRID) [PMID 32707033]; SLC20A1 (BioGRID) [PMID 33961781]; SMAD3 (BioGRID) [PMID 18794808]; SNX27 (BioGRID) [PMID 34315543]; SORT1 (IntAct/BioGRID) [PMID 26496610]; SRPK1 (IntAct/BioGRID) [PMID 32707033]; SRRM2 (IntAct/BioGRID) [PMID 32707033]; STUB1 (BioGRID) [PMID 30026872]; TIGIT (BioGRID) [PMID 33961781]; TMEM150A (BioGRID) [PMID 33961781].
CSNK1G2 interacts with TMEM185A (BioGRID) [PMID 26186194]; TMEM231 (BioGRID) [PMID 26186194]; TMEM255B (BioGRID) [PMID 33961781]; TNFRSF10B (BioGRID) [PMID 33961781]; TOP3B (BioGRID) [PMID 35748872]; TSR1 (IntAct/BioGRID) [PMID 32707033]; WDCP (IntAct/BioGRID) [PMID 21900206]; WDR77 (IntAct/BioGRID) [PMID 32707033]; YES1 (BioGRID) [PMID 33961781]; YTHDC1 (BioGRID) [PMID 34048709]; ZC3H18 (IntAct/BioGRID) [PMID 32707033]; ZRANB2 (IntAct/BioGRID) [PMID 32707033]; ZSWIM8 (IntAct/BioGRID) [PMID 32707033].